Organism: Homo sapiens
Source: Enrichr library Rummagene transcription factors
Set type: gene sets mined from supplementary tables of open-access papers
Resource: https://rummagene.com/

Genes (98):
- ADAMTS14 (ADAM metallopeptidase with thrombospondin type 1 motif 14)
- AFAP1L1 (actin filament associated protein 1 like 1)
- AGPAT5 (1-acylglycerol-3-phosphate O-acyltransferase 5)
- ANKS1B (ankyrin repeat and sterile alpha motif domain containing 1B)
- ANXA11 (annexin A11)
- APOBEC2 (apolipoprotein B mRNA editing enzyme catalytic subunit 2)
- AQP1 (aquaporin 1 (Colton blood group))
- ARL4C (ARF like GTPase 4C)
- ASAP3 (ArfGAP with SH3 domain, ankyrin repeat and PH domain 3)
- ATP1A1 (ATPase Na+/K+ transporting subunit alpha 1)
- BCAM (basal cell adhesion molecule (Lutheran blood group))
- BCL6 (BCL6 transcription repressor)
- CADM4 (cell adhesion molecule 4)
- CASQ2 (calsequestrin 2)
- CCND3 (cyclin D3)
- CD82 (CD82 molecule)
- CDK18 (cyclin dependent kinase 18)
- CDKN1A (cyclin dependent kinase inhibitor 1A)
- CDKN1C (cyclin dependent kinase inhibitor 1C)
- CELF1 (CUGBP Elav-like family member 1)
- CHRNA1 (cholinergic receptor nicotinic alpha 1 subunit)
- CKM (creatine kinase, M-type)
- COBL (cordon-bleu WH2 repeat protein)
- COL16A1 (collagen type XVI alpha 1 chain)
- CRABP2 (cellular retinoic acid binding protein 2)
- DBNDD1 (dysbindin domain containing 1)
- EEF1A2 (eukaryotic translation elongation factor 1 alpha 2)
- EFHD1 (EF-hand domain family member D1)
- F13A1 (coagulation factor XIII A chain)
- FABP3 (fatty acid binding protein 3)
- FAM171A2 (family with sequence similarity 171 member A2)
- FBXL22 (F-box and leucine rich repeat protein 22)
- FBXO32 (F-box protein 32)
- FNDC5 (fibronectin type III domain containing 5)
- FOLR1 (folate receptor alpha)
- GADD45G (growth arrest and DNA damage inducible gamma)
- GMPR (guanosine monophosphate reductase)
- GPC2 (glypican 2)
- GPRC5C (G protein-coupled receptor class C group 5 member C)
- GYS1 (glycogen synthase 1)
- HDAC11 (histone deacetylase 11)
- HES1 (hes family bHLH transcription factor 1)
- HIP1 (huntingtin interacting protein 1)
- HRC (histidine rich calcium binding protein)
- HS2ST1 (heparan sulfate 2-O-sulfotransferase 1)
- HSPB3 (heat shock protein family B (small) member 3)
- HSPB8 (heat shock protein family B (small) member 8)
- IGFBP5 (insulin like growth factor binding protein 5)
- ISYNA1 (inositol-3-phosphate synthase 1)
- KIF5C (kinesin family member 5C)
- KISS1 (KiSS-1 metastasis suppressor)
- KLHDC10 (kelch domain containing 10)
- KLHL40 (kelch like family member 40)
- LAD1 (ladinin 1)
- LDB3 (LIM domain binding 3)
- LRP4 (LDL receptor related protein 4)
- MAL (mal, T cell differentiation protein (MAL blood group))
- MEF2A (myocyte enhancer factor 2A)
- MYBPH (myosin binding protein H)
- MYH7 (myosin heavy chain 7)
- MYL11 (myosin light chain 11)
- MYL4 (myosin light chain 4)
- MYL6B (myosin light chain 6B)
- MYOD1 (myogenic differentiation 1)
- MYOM3 (myomesin 3)
- NECAB3 (N-terminal EF-hand calcium binding protein 3)
- NPAS1 (neuronal PAS domain protein 1)
- OLFML2A (olfactomedin like 2A)
- PADI2 (peptidyl arginine deiminase 2)
- PBXIP1 (PBX homeobox interacting protein 1)
- PDLIM3 (PDZ and LIM domain 3)
- PLEKHG5 (pleckstrin homology and RhoGEF domain containing G5)
- PPFIA4 (PPFI scaffold protein A4)
- PRND (prion like protein doppel)
- RASSF2 (Ras association domain family member 2)
- RASSF4 (Ras association domain family member 4)
- REEP1 (receptor accessory protein 1)
- RUNX1 (RUNX family transcription factor 1)
- SEMA6B (semaphorin 6B)
- SLC7A7 (solute carrier family 7 member 7)
- SMPX (small muscle protein X-linked)
- SRL (sarcalumenin)
- SSPN (sarcospan)
- TFRC (transferrin receptor)
- TMCC3 (transmembrane and coiled-coil domain family 3)
- TMEM132A (transmembrane protein 132A)
- TNNC2 (troponin C2, fast skeletal type)
- TNNI1 (troponin I1, slow skeletal type)
- TNNT1 (troponin T1, slow skeletal type)
- TNNT2 (troponin T2, cardiac type)
- TNNT3 (troponin T3, fast skeletal type)
- TSPAN33 (tetraspanin 33)
- TSPAN7 (tetraspanin 7)
- UNC45B (unc-45 myosin chaperone B)
- VASH2 (vasohibin 2)
- VDR (vitamin D receptor)
- VKORC1 (vitamin K epoxide reductase complex subunit 1)
- VSTM4 (V-set and transmembrane domain containing 4)

Set: PMC7021771-41467 2020 14684 MOESM14 ESM.xlsx-98 CASZ1 Regulated Muscle genes-Gene Symbol CASZ1
Study: PMC7021771
